# Opitz GBBB syndrome

Organism: Homo sapiens
Source: Alliance of Genome Resources disease annotations
Evidence codes: IAGP association of genotype and phenotype; IEA electronic annotation

A syndrome that is a congenital midline malformation syndrome that is characterized by hypertelorism, hypospadias, cleft lip/palate, laryngotracheoesophageal abnormalities, imperforate anus, developmental delay, and cardiac defects and that has material basis in mutation in the MID1 gene on chromosome Xp22.

Associated genes (3):
- MID1 (midline 1): implicated, IAGP | implicated via orthology, IEA based on Mid1 (Mmu)
- TRIM67 (tripartite motif containing 67): implicated via orthology, IEA based on madd-2 (Cel)
- TRIM9 (tripartite motif containing 9): implicated via orthology, IEA based on madd-2 (Cel)

Identifier: DOID:0080697
Synonyms: BBBG1; GBBB1; GBBB syndrome; hypertelorism-hypospadias sydrome; hypertelorism with esophageal abnormalities and hypospadias; hypertelorism with esophageal abnormality and hypospadias
Parent terms: is a X-linked recessive disease; is a hypospadias; is a cleft palate; is a Hypertelorism; is a Telecanthus
